Relations of Homo sapiens HNF4A in curated interaction databases, through Pathway Commons (part 3 of 3)

HNF4A interacts with RAD50 (BIND/IntAct/BioGRID) [PMID 14988562, 17353931, 35140242]; RAD51 (BIND) [PMID 14988562]; RAD54L2 (IntAct/BioGRID) [PMID 35140242]; RAI2 (BIND) [PMID 14988562]; RAMAC (BIND) [PMID 14988562]; RANGAP1 (BIND) [PMID 14988562]; RAP1GAP (BIND) [PMID 14988562]; RAP2C (BIND) [PMID 14988562]; RAPGEF6 (BIND) [PMID 14988562]; RASA1 (BIND) [PMID 14988562]; RASL12 (BIND) [PMID 14988562]; RASSF1 (BIND) [PMID 14988562]; RASSF5 (BIND) [PMID 14988562]; RB1 (BIND) [PMID 15767262]; RBAK (BIND) [PMID 14988562]; RBBP4 (BIND) [PMID 14988562]; RBBP5 (IntAct/BioGRID) [PMID 35140242]; RBKS (BIND) [PMID 14988562]; RBL1 (BIND) [PMID 14988562]; RBL2 (BIND) [PMID 14988562]; RBM15 (BIND) [PMID 14988562]; RBM18 (BIND) [PMID 14988562]; RBM19 (BIND) [PMID 14988562]; RBM23 (BIND) [PMID 14988562]; RBM28 (BIND) [PMID 14988562].
HNF4A interacts with RBM39 (BIND) [PMID 14988562]; RBM41 (BIND) [PMID 14988562]; RBM42 (BIND) [PMID 14988562]; RBM48 (BIND) [PMID 14988562]; RBM6 (BIND) [PMID 14988562]; RBM7 (BIND) [PMID 14988562]; RBP5 (BIND) [PMID 14988562]; RBPJ (IntAct/BioGRID) [PMID 35140242]; RCOR3 (IntAct/BioGRID) [PMID 35140242]; RDH11 (BIND) [PMID 14988562]; RDH5 (BIND) [PMID 14988562]; RECQL (BIND) [PMID 14988562]; RECQL5 (BIND) [PMID 14988562]; REG1A (BIND) [PMID 14988562]; REG1B (BIND) [PMID 14988562]; REPIN1 (BIND) [PMID 14988562]; REXO2 (BIND) [PMID 14988562]; REXO4 (BIND) [PMID 14988562]; RFC3 (BIND) [PMID 14988562]; RFC5 (BIND) [PMID 14988562]; RFPL2 (BIND) [PMID 14988562]; RFXANK (IntAct/BioGRID) [PMID 35140242]; RFXAP (IntAct/BioGRID) [PMID 35140242]; RGL1 (BIND) [PMID 14988562]; RGP1 (BIND) [PMID 14988562].
HNF4A interacts with RHOG (BIND) [PMID 15767262]; RIGI (BIND) [PMID 14988562]; RING1 (IntAct/BioGRID) [PMID 35140242]; RIOK1 (BIND) [PMID 14988562]; RIOK2 (BIND) [PMID 14988562]; RIOK3 (BIND) [PMID 14988562]; RIOX2 (BIND) [PMID 14988562]; RITA1 (BIND) [PMID 14988562]; RMI1 (BIND) [PMID 14988562]; RMND1 (BIND) [PMID 14988562]; RNASE2 (BIND) [PMID 14988562]; RNASE3 (BIND) [PMID 14988562]; RNASE4 (BIND) [PMID 14988562]; RNF113A (BIND) [PMID 14988562]; RNF31 (BIND) [PMID 14988562]; RNF4 (BioGRID) [PMID 22505616]; RNF40 (BIND) [PMID 14988562]; RNF44 (BIND) [PMID 14988562]; RNF5 (BIND) [PMID 14988562]; RNGTT (BIND) [PMID 14988562]; RNPEPL1 (BIND) [PMID 14988562]; RO60 (BIND) [PMID 14988562]; ROCK1 (BIND) [PMID 14988562]; RORC (BIND) [PMID 14988562]; RPA2 (BIND) [PMID 14988562].
HNF4A interacts with RPAIN (BIND) [PMID 14988562]; RPAP3 (BIND) [PMID 14988562]; RPL10 (BIND) [PMID 14988562]; RPL12 (BIND) [PMID 14988562]; RPL18 (BIND) [PMID 14988562]; RPL18A (BIND) [PMID 14988562]; RPL26 (BIND) [PMID 14988562]; RPL27 (BIND) [PMID 14988562]; RPL31 (BIND) [PMID 14988562]; RPL32 (BIND) [PMID 14988562]; RPL37 (BIND) [PMID 14988562]; RPL37A (BIND) [PMID 14988562]; RPL41 (BIND) [PMID 14988562]; RPL5 (BIND) [PMID 14988562]; RPL7 (BIND) [PMID 14988562]; RPLP1 (BIND) [PMID 14988562]; RPRD1B (BIND) [PMID 14988562]; RPS14 (BIND) [PMID 14988562]; RPS16 (BIND) [PMID 14988562]; RPS18 (BIND) [PMID 14988562]; RPS19 (BIND) [PMID 14988562]; RPS20 (BIND) [PMID 14988562]; RPS21 (BIND) [PMID 14988562]; RPS25 (BIND) [PMID 14988562]; RPS27A (BIND) [PMID 14988562].
HNF4A interacts with RPS28 (BIND) [PMID 14988562]; RPS3 (BIND) [PMID 14988562]; RPS3A (BIND) [PMID 14988562]; RPS5 (BIND) [PMID 14988562]; RPS6 (BIND) [PMID 14988562]; RPS6KA5 (BIND) [PMID 14988562]; RPS6KB1 (BIND) [PMID 14988562]; RPS6KC1 (BIND) [PMID 14988562]; RRAGA (BIND) [PMID 14988562]; RREB1 (IntAct/BioGRID) [PMID 35140242]; RRM1 (BIND) [PMID 14988562]; RRP8 (BIND) [PMID 14988562]; RRP9 (BIND) [PMID 14988562]; RSBN1 (BIND) [PMID 14988562]; RSL24D1 (BIND) [PMID 14988562]; RSPH3 (BIND) [PMID 14988562]; RSPH6A (BIND) [PMID 14988562]; RSU1 (BIND) [PMID 14988562]; RTCA (BIND) [PMID 14988562]; RTCB (BIND) [PMID 14988562]; RTF2 (BIND) [PMID 14988562]; RTN4IP1 (BIND) [PMID 14988562]; RTP3 (BIND) [PMID 14988562]; RUFY2 (BIND) [PMID 14988562]; RUVBL2 (BIND) [PMID 14988562].
HNF4A interacts with RWDD1 (BIND) [PMID 14988562]; RXRB (BIND) [PMID 14988562]; S100A9 (BIND) [PMID 14988562]; SAA1 (BIND) [PMID 14988562]; SAA2 (BIND) [PMID 14988562]; SAMHD1 (BIND) [PMID 14988562]; SAMM50 (BIND) [PMID 14988562]; SAP130 (IntAct/BioGRID) [PMID 35140242]; SAP18 (BIND) [PMID 14988562]; SAP30BP (BIND) [PMID 14988562]; SAP30L (BIND) [PMID 14988562]; SARS2 (BIND) [PMID 14988562]; SART3 (BIND) [PMID 14988562]; SAT2 (BIND) [PMID 14988562]; SATB2 (IntAct/BioGRID) [PMID 35140242]; SCAF8 (BIND) [PMID 14988562]; SCAND1 (BIND) [PMID 14988562]; SCD (BIND) [PMID 14988562]; SCFD1 (BIND) [PMID 14988562]; SCML1 (BIND) [PMID 14988562]; SCNM1 (BIND) [PMID 14988562]; SCYL3 (BIND) [PMID 14988562]; SDC1 (BIND) [PMID 14988562]; SDF2 (BIND) [PMID 14988562]; SDHAF3 (BIND) [PMID 14988562].
HNF4A interacts with SDHC (BIND) [PMID 14988562]; SDR39U1 (BIND) [PMID 14988562]; SEC11A (BIND) [PMID 14988562]; SEC11C (BIND) [PMID 14988562]; SEC22B (BIND) [PMID 14988562]; SEC23A (BIND) [PMID 14988562]; SEC23IP (BIND) [PMID 14988562]; SEC24D (BIND) [PMID 14988562]; SEC31A (BIND) [PMID 14988562]; SEC61B (BIND) [PMID 14988562]; SECISBP2 (BIND) [PMID 14988562]; SEL1L (BIND) [PMID 14988562]; SEM1 (BIND) [PMID 14988562]; SEMA3C (BIND) [PMID 14988562]; SEMA6C (BIND) [PMID 14988562]; SEMA7A (BIND) [PMID 14988562]; SENP1 (BIND) [PMID 14988562]; SEPSECS (BIND) [PMID 14988562]; SEPTIN7 (BIND) [PMID 14988562]; SERBP1 (BIND) [PMID 14988562]; SERPINA1 (BIND) [PMID 14988562, 15767262]; SERPINA10 (BIND) [PMID 14988562]; SERPINA4 (BIND) [PMID 14988562]; SERPINA5 (BIND) [PMID 14988562]; SERPINA6 (BIND) [PMID 14988562].
HNF4A interacts with SERPINB3 (BIND) [PMID 14988562]; SERPINB8 (BIND) [PMID 14988562]; SERPINC1 (BIND) [PMID 14988562]; SERPIND1 (BIND) [PMID 14988562]; SERPINE1 (BIND) [PMID 14988562]; SERPING1 (BIND) [PMID 14988562]; SERPINI1 (BIND) [PMID 14988562]; SERTAD3 (BIND) [PMID 14988562]; SESN2 (BIND) [PMID 14988562]; SETD1A (IntAct/BioGRID) [PMID 35140242]; SETD4 (BIND) [PMID 14988562]; SETDB1 (BIND/IntAct/BioGRID) [PMID 14988562, 35140242]; SETDB2 (BIND) [PMID 14988562]; SF3A3 (BIND) [PMID 14988562]; SF3B1 (BIND) [PMID 14988562]; SF3B2 (BIND) [PMID 14988562]; SF3B4 (BIND) [PMID 14988562]; SF3B5 (BIND) [PMID 14988562]; SFPQ (IntAct) [PMID 23714182]; SFSWAP (BIND) [PMID 14988562]; SGCE (BIND) [PMID 14988562]; SGF29 (IntAct/BioGRID) [PMID 35140242]; SGK1 (BIND) [PMID 14988562]; SGK2 (BIND) [PMID 14988562]; SH2D3C (BIND) [PMID 14988562].
HNF4A interacts with SH3BGRL2 (BIND) [PMID 14988562]; SHFL (BIND) [PMID 14988562]; SHH (BIND) [PMID 14988562]; SHISA5 (BIND) [PMID 14988562]; SINHCAF (IntAct/BioGRID) [PMID 35140242]; SIRT1 (IntAct/BioGRID/HPRD) [PMID 15744310, 20375098, 35140242]; SIRT2 (BIND) [PMID 14988562]; SIX2 (BIND) [PMID 14988562]; SKI (BIND) [PMID 14988562]; SKIC3 (BIND) [PMID 14988562]; SKP2 (BIND) [PMID 14988562]; SLC10A1 (BIND) [PMID 14988562]; SLC16A6 (BIND) [PMID 14988562]; SLC17A2 (BIND) [PMID 14988562]; SLC17A5 (BIND) [PMID 14988562]; SLC19A3 (BIND) [PMID 14988562]; SLC22A18AS (BIND) [PMID 14988562]; SLC22A3 (BIND) [PMID 14988562]; SLC22A7 (BIND) [PMID 14988562]; SLC25A13 (BIND) [PMID 14988562]; SLC25A18 (BIND) [PMID 14988562]; SLC25A19 (BIND) [PMID 14988562]; SLC25A32 (BIND) [PMID 14988562]; SLC25A40 (BIND) [PMID 14988562]; SLC25A5 (BIND) [PMID 14988562].
HNF4A interacts with SLC25A51 (BIND) [PMID 14988562]; SLC26A1 (BIND) [PMID 14988562]; SLC2A8 (BIND) [PMID 14988562]; SLC30A7 (BIND) [PMID 14988562]; SLC30A9 (BIND) [PMID 14988562]; SLC31A1 (BIND) [PMID 14988562]; SLC33A1 (BIND) [PMID 14988562]; SLC35A1 (BIND) [PMID 14988562]; SLC35A2 (BIND) [PMID 14988562]; SLC35A3 (BIND) [PMID 14988562]; SLC35A5 (BIND) [PMID 14988562]; SLC35B1 (BIND) [PMID 14988562]; SLC35B4 (BIND) [PMID 14988562]; SLC35D1 (BIND) [PMID 14988562]; SLC35E3 (BIND) [PMID 14988562]; SLC37A4 (BIND) [PMID 14988562]; SLC38A1 (BIND) [PMID 14988562]; SLC38A10 (BIND) [PMID 14988562]; SLC38A4 (BIND) [PMID 14988562]; SLC39A1 (BIND) [PMID 14988562]; SLC39A6 (BIND) [PMID 14988562]; SLC39A7 (BIND) [PMID 14988562]; SLC39A9 (BIND) [PMID 14988562]; SLC43A1 (BIND) [PMID 14988562]; SLC44A1 (BIND) [PMID 14988562].
HNF4A interacts with SLC5A3 (BIND) [PMID 14988562]; SLC7A2 (BIND) [PMID 14988562]; SLC7A6OS (BIND) [PMID 14988562]; SLC7A9 (BIND) [PMID 14988562]; SLIRP (BIND) [PMID 14988562]; SLPI (BIND) [PMID 14988562]; SLX4 (IntAct/BioGRID) [PMID 35140242]; SLX4IP (IntAct/BioGRID) [PMID 35140242]; SMAD3 (BioGRID/HPRD) [PMID 10995777, 12631740]; SMAD4 (BIND/BioGRID/HPRD) [PMID 10995777, 12631740, 14988562]; SMAGP (BIND) [PMID 14988562]; SMARCA2 (IntAct/BioGRID) [PMID 35140242]; SMARCA4 (IntAct/BioGRID) [PMID 35140242]; SMARCA5 (BIND) [PMID 14988562]; SMARCC1 (IntAct/BioGRID) [PMID 35140242]; SMARCC2 (IntAct/BioGRID) [PMID 35140242]; SMARCD1 (IntAct/BioGRID) [PMID 35140242]; SMARCD2 (IntAct/BioGRID) [PMID 35140242]; SMARCD3 (IntAct/BioGRID) [PMID 35140242]; SMARCE1 (BIND/IntAct/BioGRID) [PMID 14988562, 35140242]; SMC1A (BIND) [PMID 14988562]; SMC2 (BIND) [PMID 14988562]; SMC3 (BIND/IntAct/BioGRID) [PMID 14988562, 35140242]; SMC4 (BIND) [PMID 14988562]; SMDT1 (BIND) [PMID 14988562].
HNF4A interacts with SMG9 (BIND) [PMID 14988562]; SMIM12 (BIND) [PMID 14988562]; SMIM7 (BIND) [PMID 14988562]; SMPD1 (BIND) [PMID 14988562]; SMPD2 (BIND) [PMID 14988562]; SNAI2 (BIND) [PMID 14988562]; SNAP23 (BIND) [PMID 14988562]; SNAPC1 (BIND) [PMID 14988562]; SNCG (IntAct/BioGRID) [PMID 17353931]; SND1 (BIND) [PMID 14988562]; SNRPA (BIND) [PMID 14988562]; SNRPD2 (BIND) [PMID 14988562]; SNRPD3 (BIND) [PMID 14988562]; SNRPF (BIND) [PMID 14988562]; SNW1 (BIND) [PMID 14988562]; SNX1 (BIND) [PMID 14988562]; SNX11 (BIND) [PMID 14988562]; SNX17 (BIND) [PMID 14988562]; SNX22 (BIND) [PMID 14988562]; SNX3 (BIND) [PMID 14988562]; SNX5 (BIND) [PMID 14988562]; SOD1 (BIND) [PMID 14988562]; SON (BIND) [PMID 14988562]; SORCS3 (BIND) [PMID 14988562]; SOX10 (BIND) [PMID 14988562].
HNF4A interacts with SOX17 (BIND) [PMID 14988562]; SOX9 (BIND) [PMID 14988562]; SP1 (BioGRID/HPRD) [PMID 15651981, 19115260, 888800000920]; SP2 (BIND) [PMID 14988562]; SPAST (BIND) [PMID 14988562]; SPATA2 (BIND) [PMID 14988562]; SPATA6 (BIND) [PMID 14988562]; SPATC1L (BIND) [PMID 14988562]; SPATS2L (BIND) [PMID 14988562]; SPCS2 (BIND) [PMID 14988562]; SPCS3 (BIND) [PMID 14988562]; SPEF1 (BIND) [PMID 14988562]; SPEN (IntAct/BioGRID) [PMID 35140242]; SPOCK1 (BIND) [PMID 14988562]; SPP2 (BIND) [PMID 14988562]; SPRING1 (BIND) [PMID 14988562]; SPRTN (BIND) [PMID 14988562]; SPTSSA (BIND) [PMID 14988562]; SQOR (BIND) [PMID 14988562]; SRCAP (IntAct/BioGRID) [PMID 35140242]; SREBF1 (BioGRID) [PMID 17636037, 20817729]; SREBF2 (BIND/IntAct/BioGRID/HPRD) [PMID 12855700, 14988562, 20926756]; SRP19 (BIND) [PMID 14988562]; SRP54 (BIND) [PMID 14988562]; SRP68 (BIND) [PMID 14988562].
HNF4A interacts with SRPRA (BIND) [PMID 14988562]; SRPRB (BIND) [PMID 14988562]; SRRT (BIND) [PMID 14988562]; SRSF1 (BIND) [PMID 14988562]; SRSF11 (BIND) [PMID 14988562]; SRSF2 (BIND) [PMID 14988562]; SRSF5 (BIND) [PMID 14988562]; SS18 (IntAct/BioGRID) [PMID 35140242]; SS18L1 (IntAct/BioGRID) [PMID 35140242]; SSBP1 (BIND) [PMID 14988562]; SSR2 (BIND) [PMID 14988562]; SSR3 (BIND) [PMID 14988562]; SSTR1 (BIND) [PMID 14988562]; SSTR4 (BIND) [PMID 14988562]; SSU72 (BIND) [PMID 14988562]; SSX2 (BioGRID) [PMID 35140242]; SSX2B (BioGRID) [PMID 35140242]; ST13 (BIND) [PMID 14988562]; STAM (BIND) [PMID 14988562]; STAM2 (BIND) [PMID 14988562]; STAMBP (BIND) [PMID 14988562]; STARD10 (BIND) [PMID 14988562]; STARD7 (BIND) [PMID 14988562]; STAT1 (BIND) [PMID 14988562]; STAU2 (BIND) [PMID 14988562].
HNF4A interacts with STIM1 (BIND) [PMID 14988562]; STK16 (IntAct/BioGRID) [PMID 17353931]; STK19 (BIND) [PMID 14988562]; STK24 (BIND) [PMID 14988562]; STOM (BIND) [PMID 14988562]; STOML1 (BIND) [PMID 14988562]; STOML2 (BIND) [PMID 14988562]; STRAP (BIND) [PMID 14988562]; STT3A (BIND) [PMID 14988562]; STX17 (BIND) [PMID 14988562]; STX18 (BIND) [PMID 14988562]; STYXL1 (BIND) [PMID 14988562]; SUB1 (BioGRID/HPRD) [PMID 9792714, 11741883]; SUCLA2 (BIND) [PMID 14988562]; SUCLG1 (BIND) [PMID 14988562]; SUGCT (BIND) [PMID 14988562]; SUGT1 (BIND) [PMID 14988562]; SULT1A1 (BIND) [PMID 14988562]; SULT1A3 (BIND) [PMID 14988562]; SULT1A4 (BIND) [PMID 14988562]; SULT1C2 (BIND) [PMID 14988562]; SULT2A1 (BIND) [PMID 14988562]; SUMO2 (IntAct/BioGRID) [PMID 35140242]; SUOX (BIND) [PMID 14988562]; SUPT16H (BIND) [PMID 14988562].
HNF4A interacts with SUPT3H (BIND) [PMID 14988562]; SUPT5H (BIND) [PMID 14988562]; SUPT7L (BIND) [PMID 14988562]; SUPV3L1 (BIND) [PMID 14988562]; SUSD4 (BIND) [PMID 14988562]; SUZ12 (BioGRID) [PMID 25391650]; SYF2 (BIND) [PMID 14988562]; SYMPK (BIND) [PMID 14988562]; SYN3 (BIND) [PMID 14988562]; SYNJ2BP (BIND) [PMID 14988562]; SYTL4 (BIND) [PMID 14988562]; TACO1 (BIND) [PMID 14988562]; TADA1 (BIND/IntAct/BioGRID) [PMID 14988562, 35140242]; TADA2A (IntAct/BioGRID) [PMID 9792714, 35140242]; TADA2B (IntAct/BioGRID) [PMID 35140242]; TADA3 (BIND) [PMID 14988562]; TAF11 (BIND) [PMID 14988562]; TAF3 (IntAct/BioGRID) [PMID 35140242]; TAF4 (IntAct/BioGRID) [PMID 35140242]; TAF5 (IntAct/BioGRID) [PMID 35140242]; TAF5L (IntAct/BioGRID) [PMID 35140242]; TAF6 (BIND/IntAct/BioGRID) [PMID 9792714, 14988562, 35140242]; TAF9 (IntAct/BioGRID) [PMID 9792714, 35140242]; TAF9B (IntAct/BioGRID) [PMID 35140242]; TAGLN2 (BIND) [PMID 14988562].
HNF4A interacts with TAOK3 (BIND) [PMID 14988562]; TAPBPL (BIND) [PMID 14988562]; TARBP2 (BIND) [PMID 14988562]; TARS1 (BIND) [PMID 14988562]; TASP1 (BIND) [PMID 14988562]; TAT (BIND) [PMID 14988562]; TAX1BP1 (BIND) [PMID 14988562]; TBC1D10A (BIND) [PMID 14988562]; TBC1D15 (BIND) [PMID 14988562]; TBC1D16 (BIND) [PMID 14988562]; TBC1D17 (BIND) [PMID 14988562]; TBC1D23 (BIND) [PMID 14988562]; TBCB (BIND) [PMID 14988562]; TBCK (BIND) [PMID 14988562]; TBL1X (IntAct/BioGRID) [PMID 35140242]; TBP (BioGRID) [PMID 9792714]; TBRG1 (BIND) [PMID 14988562]; TCEAL3 (BIND) [PMID 14988562]; TCERG1 (BIND) [PMID 14988562]; TCF12 (BIND) [PMID 14988562]; TCF19 (BIND) [PMID 14988562]; TCF21 (BIND) [PMID 14988562]; TCF7L2 (BIND/IntAct/BioGRID) [PMID 14988562, 22951069, 35140242]; TCIM (BIND) [PMID 14988562]; TCIRG1 (BIND) [PMID 14988562].
HNF4A interacts with TCOF1 (BIND) [PMID 14988562]; TCP1 (BIND) [PMID 14988562]; TDP2 (BIND) [PMID 14988562]; TDRD3 (BIND) [PMID 14988562]; TDRKH (BIND) [PMID 14988562]; TEAD3 (BIND) [PMID 14988562]; TEF (BIND) [PMID 14988562]; TEFM (BIND) [PMID 14988562]; TENT4A (BIND) [PMID 14988562]; TENT5A (BIND) [PMID 14988562]; TENT5C (BIND) [PMID 14988562]; TERF2IP (BIND) [PMID 14988562]; TESK2 (BIND) [PMID 14988562]; TEX10 (BIND) [PMID 14988562]; TF (BIND) [PMID 14988562]; TFAP4 (BIND) [PMID 14988562]; TFB1M (BIND) [PMID 14988562]; TFB2M (BIND) [PMID 14988562]; TFIP11 (BIND) [PMID 14988562]; TFPT (BIND) [PMID 14988562]; TGS1 (BioGRID) [PMID 18552123]; THAP1 (BIND) [PMID 14988562]; THAP2 (BIND) [PMID 14988562]; THEM4 (BIND) [PMID 14988562]; THG1L (BIND) [PMID 14988562].
HNF4A interacts with THOC3 (BIND) [PMID 14988562]; THOC6 (BIND) [PMID 14988562]; THPO (BIND) [PMID 14988562]; THRAP3 (BIND) [PMID 14988562]; THTPA (BIND) [PMID 14988562]; THYN1 (BIND) [PMID 14988562]; TIA1 (BIND) [PMID 14988562]; TIGD6 (BIND) [PMID 14988562]; TIMM10B (BIND) [PMID 14988562]; TIMM17A (BIND) [PMID 14988562]; TIMM17B (BIND) [PMID 14988562]; TIMM21 (BIND) [PMID 14988562]; TIMM23 (BIND) [PMID 14988562]; TIMM9 (BIND) [PMID 14988562]; TIMMDC1 (BIND) [PMID 14988562]; TLE1 (IntAct/BioGRID) [PMID 35140242]; TLE3 (BIND) [PMID 14988562]; TLE5 (IntAct/BioGRID) [PMID 35140242]; TLN1 (BIND) [PMID 14988562]; TM4SF4 (BIND) [PMID 14988562]; TM9SF1 (BIND) [PMID 14988562]; TM9SF2 (BIND) [PMID 14988562]; TM9SF4 (BIND) [PMID 14988562]; TMA16 (BIND) [PMID 14988562]; TMA7 (BIND) [PMID 14988562].
HNF4A interacts with TMBIM6 (BIND) [PMID 14988562]; TMED10 (BIND) [PMID 14988562]; TMEM101 (BIND) [PMID 14988562]; TMEM115 (BIND) [PMID 14988562]; TMEM123 (BIND) [PMID 14988562]; TMEM126B (BIND) [PMID 14988562]; TMEM128 (BIND) [PMID 14988562]; TMEM140 (BIND) [PMID 14988562]; TMEM161A (BIND) [PMID 14988562]; TMEM176A (BIND) [PMID 14988562]; TMEM176B (BIND) [PMID 14988562]; TMEM187 (BIND) [PMID 14988562]; TMEM208 (BIND) [PMID 14988562]; TMEM209 (BIND) [PMID 14988562]; TMEM216 (BIND) [PMID 14988562]; TMEM230 (BIND) [PMID 14988562]; TMEM242 (BIND) [PMID 14988562]; TMEM245 (BIND) [PMID 14988562]; TMEM258 (BIND) [PMID 14988562]; TMEM30A (BIND) [PMID 14988562]; TMEM33 (BIND) [PMID 14988562]; TMEM43 (BIND) [PMID 14988562]; TMEM53 (BIND) [PMID 14988562]; TMEM59 (BIND) [PMID 14988562]; TMEM63A (BIND) [PMID 14988562].
HNF4A interacts with TMEM79 (BIND) [PMID 14988562]; TMEM87A (BIND) [PMID 14988562]; TMEM87B (BIND) [PMID 14988562]; TMF1 (BIND) [PMID 14988562]; TMOD2 (BIND) [PMID 14988562]; TMPRSS11E (BIND) [PMID 14988562]; TMSB10 (BIND) [PMID 14988562]; TMT1A (BIND) [PMID 14988562]; TMTC4 (BIND) [PMID 14988562]; TMUB2 (BIND) [PMID 14988562]; TMX2 (BIND) [PMID 14988562]; TNFAIP1 (BIND) [PMID 14988562]; TNFRSF11B (BIND) [PMID 14988562]; TNFSF13 (BIND) [PMID 14988562]; TNPO3 (BIND) [PMID 14988562]; TNS1 (BIND) [PMID 14988562]; TOE1 (BIND) [PMID 14988562]; TOM1 (BIND) [PMID 14988562]; TOMM22 (BIND) [PMID 14988562]; TOMM40L (BIND) [PMID 14988562]; TOMM7 (BIND) [PMID 14988562]; TOMM70 (BIND) [PMID 14988562]; TOR2A (BIND) [PMID 14988562]; TP53 (IntAct/BioGRID/HPRD) [PMID 11818510, 28514442, 33961781, 35140242]; TP53RK (BIND) [PMID 14988562].
HNF4A interacts with TP53TG5 (BIND) [PMID 14988562]; TPCN1 (BIND) [PMID 14988562]; TPP2 (BIND) [PMID 14988562]; TPRKB (BIND) [PMID 14988562]; TPX2 (BIND) [PMID 14988562]; TRAF5 (BIND) [PMID 14988562]; TRAF6 (BIND) [PMID 14988562]; TRAIP (BIND) [PMID 14988562]; TRAM2 (BIND) [PMID 14988562]; TRAPPC13 (BIND) [PMID 14988562]; TRAPPC3 (BIND) [PMID 14988562]; TRAPPC4 (BIND) [PMID 14988562]; TRAPPC6A (BIND) [PMID 14988562]; TRAPPC8 (BIND) [PMID 14988562]; TRIM15 (BIND) [PMID 14988562]; TRIM23 (BIND) [PMID 14988562]; TRIM24 (IntAct/BioGRID/HPRD) [PMID 9115274, 35140242]; TRIM25 (BIND) [PMID 14988562]; TRIM26 (BIND) [PMID 14988562]; TRIM31 (BIND) [PMID 14988562]; TRIM33 (IntAct/BioGRID) [PMID 35140242]; TRIM34 (BIND) [PMID 14988562]; TRIM4 (BIND) [PMID 14988562]; TRIM41 (BIND) [PMID 14988562]; TRIM45 (BIND) [PMID 14988562].
HNF4A interacts with TRIM55 (BIND) [PMID 14988562]; TRIP11 (BIND) [PMID 14988562]; TRMT112 (BIND) [PMID 14988562]; TRMT12 (BIND) [PMID 14988562]; TRMT13 (BIND) [PMID 14988562]; TRMT1L (BIND) [PMID 14988562]; TRMT6 (BIND) [PMID 14988562]; TRMT61B (BIND) [PMID 14988562]; TRPC4AP (BIND) [PMID 14988562]; TRPC5 (BIND) [PMID 14988562]; TRPM3 (BIND) [PMID 14988562]; TRPS1 (BIND/IntAct/BioGRID) [PMID 14988562, 35140242]; TRRAP (IntAct/BioGRID) [PMID 35140242]; TRUB2 (BIND) [PMID 14988562]; TSEN34 (BIND) [PMID 14988562]; TSG101 (BIND) [PMID 14988562]; TSN (BIND) [PMID 14988562]; TSNAX (BIND) [PMID 14988562]; TSNAXIP1 (BIND) [PMID 14988562]; TSPAN12 (BIND) [PMID 14988562]; TSPAN14 (BIND) [PMID 14988562]; TSSK6 (BIND) [PMID 14988562]; TTC19 (BIND) [PMID 14988562]; TTC22 (BIND) [PMID 14988562]; TTC31 (BIND) [PMID 14988562].
HNF4A interacts with TTC38 (BIND) [PMID 14988562]; TTI2 (BIND) [PMID 14988562]; TUBB3 (BIND) [PMID 14988562]; TUBB4A (BIND) [PMID 14988562]; TUBD1 (BIND) [PMID 14988562]; TUBE1 (BIND) [PMID 14988562]; TUFT1 (BIND) [PMID 14988562]; TUT1 (BIND) [PMID 14988562]; TXNDC12 (BIND) [PMID 14988562]; TXNDC9 (BIND) [PMID 14988562]; TXNIP (BIND) [PMID 14988562]; TXNL1 (BIND) [PMID 14988562]; TXNL4B (BIND) [PMID 14988562]; TXNRD1 (BIND) [PMID 14988562]; TYMS (BIND) [PMID 14988562]; U2AF1 (BIND) [PMID 14988562]; UBA5 (BIND) [PMID 14988562]; UBE2B (BIND) [PMID 14988562]; UBE2D3 (BIND) [PMID 14988562]; UBE2I (BIND/BioGRID/HPRD) [PMID 15604093, 22505616]; UBE2M (BIND) [PMID 14988562]; UBE2N (BIND) [PMID 14988562]; UBE2V1 (BIND) [PMID 14988562]; UBE2W (BIND) [PMID 14988562]; UBL7 (BIND) [PMID 14988562].
HNF4A interacts with UBN1 (IntAct/BioGRID) [PMID 35140242]; UBN2 (IntAct/BioGRID) [PMID 35140242]; UBP1 (BIND) [PMID 14988562]; UBQLN1 (BIND) [PMID 14988562]; UBQLN2 (BIND) [PMID 14988562]; UCHL3 (BIND) [PMID 14988562]; UCHL5 (BIND) [PMID 14988562]; UCKL1 (BIND) [PMID 14988562]; UFM1 (BIND) [PMID 14988562]; UGDH (BIND) [PMID 14988562]; UGT2A3 (BIND) [PMID 14988562]; UGT2B11 (BIND) [PMID 14988562]; UGT2B15 (BIND) [PMID 14988562]; ULBP3 (BIND) [PMID 14988562]; UMPS (BIND) [PMID 14988562]; UPB1 (BIND) [PMID 14988562]; UPF1 (BIND) [PMID 14988562]; UPF3B (BIND) [PMID 14988562]; UQCC1 (BIND) [PMID 14988562]; UQCR10 (BIND) [PMID 14988562]; UQCRC2 (BIND) [PMID 14988562]; UQCRH (BIND) [PMID 14988562]; UQCRQ (BIND) [PMID 14988562]; UROD (BIND) [PMID 14988562]; UROS (BIND) [PMID 14988562].
HNF4A interacts with USE1 (BIND) [PMID 14988562]; USF1 (BIND) [PMID 14988562]; USO1 (BIND) [PMID 14988562]; USP1 (BIND) [PMID 14988562]; USP15 (BIND) [PMID 14988562]; USP2 (BIND) [PMID 14988562]; USP30 (BIND) [PMID 14988562]; USP36 (BIND) [PMID 14988562]; USP39 (BIND) [PMID 14988562]; USP46 (BIND) [PMID 14988562]; USP5 (BIND) [PMID 14988562]; USPL1 (BIND) [PMID 14988562]; UTP11 (BIND) [PMID 14988562]; UTP14C (BIND) [PMID 14988562]; UTP18 (BIND) [PMID 14988562]; UTP23 (BIND) [PMID 14988562]; UTP3 (BIND) [PMID 14988562]; UXT (BIND) [PMID 14988562]; VAMP1 (BIND) [PMID 14988562]; VAMP5 (BIND) [PMID 14988562]; VDAC1 (BIND) [PMID 14988562]; VDAC2 (BIND) [PMID 14988562]; VDR (BioGRID) [PMID 20371703]; VEGFC (BIND) [PMID 14988562]; VEGFD (BIND) [PMID 14988562].
HNF4A interacts with VEZT (BIND) [PMID 14988562]; VIPAS39 (BIND) [PMID 14988562]; VKORC1 (BIND) [PMID 14988562]; VMP1 (BIND) [PMID 14988562]; VN1R1 (BIND) [PMID 14988562]; VPS26C (BIND) [PMID 14988562]; VPS29 (BIND) [PMID 14988562]; VPS33A (BIND) [PMID 14988562]; VPS45 (BIND) [PMID 14988562]; VPS4B (BIND) [PMID 14988562]; VPS51 (BIND) [PMID 14988562]; VPS52 (BIND) [PMID 14988562]; VPS72 (IntAct/BioGRID) [PMID 35140242]; VRK3 (BIND) [PMID 14988562]; VTN (BIND) [PMID 14988562]; WARS2 (BIND) [PMID 14988562]; WASF3 (BIND) [PMID 14988562]; WASHC3 (BIND) [PMID 14988562]; WASHC5 (BIND) [PMID 14988562]; WASL (BIND) [PMID 14988562]; WBP4 (BIND) [PMID 14988562]; WDCP (BIND) [PMID 14988562]; WDFY2 (BIND) [PMID 14988562]; WDR12 (BIND) [PMID 14988562]; WDR13 (BIND) [PMID 14988562].
HNF4A interacts with WDR19 (BIND) [PMID 14988562]; WDR46 (BIND) [PMID 14988562]; WDR5 (IntAct/BioGRID) [PMID 35140242]; WDR77 (BIND) [PMID 14988562]; WDR87 (BIND) [PMID 14988562]; WIZ (IntAct/BioGRID) [PMID 35140242]; WRNIP1 (BIND) [PMID 14988562]; WTAP (BIND) [PMID 14988562]; XDH (BIND) [PMID 14988562]; XPA (BIND) [PMID 14988562]; XPC (BIND) [PMID 14988562]; XPNPEP3 (BIND) [PMID 14988562]; XPO1 (BIND/BioGRID) [PMID 10882110, 14988562]; XPR1 (BIND) [PMID 14988562]; XRCC4 (BIND) [PMID 14988562]; XRCC5 (BIND) [PMID 14988562]; XRCC6 (BIND) [PMID 14988562]; XRN2 (BIND) [PMID 14988562]; YARS2 (BIND) [PMID 14988562]; YBX1 (BIND) [PMID 14988562]; YEATS2 (IntAct/BioGRID) [PMID 35140242]; YEATS4 (IntAct/BioGRID) [PMID 35140242]; YIF1A (BIND) [PMID 14988562]; YIPF3 (BIND) [PMID 14988562]; YIPF5 (BIND) [PMID 14988562].
HNF4A interacts with YJU2 (BIND) [PMID 14988562]; YKT6 (BIND) [PMID 14988562]; YPEL3 (BIND) [PMID 14988562]; YWHAB (BIND) [PMID 14988562]; YY1 (IntAct/BioGRID) [PMID 35140242]; ZAN (BIND) [PMID 14988562]; ZBED3 (BIND) [PMID 14988562]; ZBTB11 (BIND) [PMID 14988562]; ZBTB21 (IntAct/BioGRID) [PMID 35140242]; ZBTB37 (BIND) [PMID 14988562]; ZBTB45 (BIND) [PMID 14988562]; ZBTB9 (IntAct/BioGRID) [PMID 35140242]; ZC2HC1C (BIND) [PMID 14988562]; ZC3H10 (BIND) [PMID 14988562]; ZC3H15 (BIND) [PMID 14988562]; ZCCHC4 (BIND) [PMID 14988562]; ZCCHC8 (BIND) [PMID 14988562]; ZCCHC9 (BIND) [PMID 14988562]; ZDHHC6 (BIND) [PMID 14988562]; ZEB2 (IntAct/BioGRID) [PMID 35140242]; ZFP37 (BIND) [PMID 14988562]; ZFP64 (BIND) [PMID 14988562]; ZFYVE19 (BIND) [PMID 14988562]; ZHX1 (IntAct/BioGRID) [PMID 35140242]; ZHX2 (IntAct/BioGRID) [PMID 35140242].
HNF4A interacts with ZKSCAN3 (IntAct/BioGRID) [PMID 35140242]; ZKSCAN5 (BIND) [PMID 14988562]; ZKSCAN8 (BIND) [PMID 14988562]; ZMAT5 (BIND) [PMID 14988562]; ZMYM2 (IntAct/BioGRID) [PMID 35140242]; ZMYM3 (IntAct/BioGRID) [PMID 35140242]; ZMYM4 (IntAct/BioGRID) [PMID 35140242]; ZMYM5 (BIND) [PMID 14988562]; ZNF12 (BIND) [PMID 14988562]; ZNF133 (BIND) [PMID 14988562]; ZNF134 (BIND) [PMID 14988562]; ZNF142 (BIND) [PMID 14988562]; ZNF146 (BIND) [PMID 14988562]; ZNF148 (IntAct/BioGRID) [PMID 35140242]; ZNF155 (BIND) [PMID 14988562]; ZNF175 (BIND) [PMID 14988562]; ZNF189 (BIND) [PMID 14988562]; ZNF207 (BIND) [PMID 14988562]; ZNF214 (BIND) [PMID 14988562]; ZNF22 (BIND) [PMID 14988562]; ZNF221 (BIND) [PMID 14988562]; ZNF222 (BIND) [PMID 14988562]; ZNF224 (BIND) [PMID 14988562]; ZNF225 (BIND) [PMID 14988562]; ZNF226 (BIND) [PMID 14988562].
HNF4A interacts with ZNF230 (BIND) [PMID 14988562]; ZNF235 (BIND) [PMID 14988562]; ZNF264 (BIND) [PMID 14988562]; ZNF277 (BIND) [PMID 14988562]; ZNF281 (BIND/IntAct/BioGRID) [PMID 14988562, 35140242]; ZNF300 (BIND) [PMID 14988562]; ZNF302 (BIND) [PMID 14988562]; ZNF304 (BIND) [PMID 14988562]; ZNF317 (BIND) [PMID 14988562]; ZNF318 (BIND) [PMID 14988562]; ZNF324 (BIND) [PMID 14988562]; ZNF331 (BIND) [PMID 14988562]; ZNF345 (BIND) [PMID 14988562]; ZNF350 (BIND) [PMID 14988562]; ZNF410 (BIND) [PMID 14988562]; ZNF44 (BIND) [PMID 14988562]; ZNF443 (BIND) [PMID 14988562]; ZNF451 (BIND/IntAct/BioGRID) [PMID 14988562, 35140242]; ZNF462 (IntAct/BioGRID) [PMID 35140242]; ZNF471 (IntAct/BioGRID) [PMID 35140242]; ZNF502 (BIND) [PMID 14988562]; ZNF521 (IntAct/BioGRID) [PMID 35140242]; ZNF557 (BIND) [PMID 14988562]; ZNF576 (BIND) [PMID 14988562]; ZNF577 (BIND) [PMID 14988562].
HNF4A interacts with ZNF581 (BIND) [PMID 14988562]; ZNF586 (BIND) [PMID 14988562]; ZNF589 (BIND) [PMID 14988562]; ZNF608 (IntAct/BioGRID) [PMID 35140242]; ZNF609 (IntAct/BioGRID) [PMID 35140242]; ZNF614 (BIND) [PMID 14988562]; ZNF629 (IntAct/BioGRID) [PMID 35140242]; ZNF644 (BIND/IntAct/BioGRID) [PMID 14988562, 35140242]; ZNF655 (BIND) [PMID 14988562]; ZNF701 (BIND) [PMID 14988562]; ZNF71 (BIND) [PMID 14988562]; ZNF747 (BIND) [PMID 14988562]; ZNF764 (BIND) [PMID 14988562]; ZNHIT1 (BIND) [PMID 14988562]; ZNHIT3 (BioGRID/HPRD) [PMID 11916906]; ZNHIT6 (BIND) [PMID 14988562]; ZNRD2 (BIND) [PMID 14988562]; ZRANB1 (BioGRID) [PMID 35944360]; ZRANB2 (BIND) [PMID 14988562]; ZSCAN12 (BIND) [PMID 14988562]; ZSCAN16 (BIND) [PMID 14988562]; ZSCAN18 (BIND) [PMID 14988562]; ZSCAN2 (BIND) [PMID 14988562]; ZSCAN5A (BIND) [PMID 14988562]; ZSCAN9 (BIND) [PMID 14988562].
HNF4A interacts with ZSWIM3 (BIND) [PMID 14988562]; ZZZ3 (IntAct/BioGRID) [PMID 35140242].
HNF4A is in a complex with SUB1 (CORUM) [PMID 17317687].